Organism: Xenopus tropicalis
Source: Gene Ontology annotations
Aspect: biological process
Evidence codes: IEA electronic annotation

Genes annotated directly (2):
- maco1 (macoilin 1): acts upstream of or within, IEA
- p2ry11 (purinergic receptor P2Y, G-protein coupled, 11): acts upstream of or within, IEA

GO term: neuronal signal transduction
The process in which an activated neuronal cell receptor conveys information down a signaling pathway, resulting in a change in the function or state of a cell. This process may be intracellular or intercellular.
Identifier: GO:0023041
Parent terms: is a signal transduction
